Organism: Mus musculus
Source: miEAA, GO Annotations indirect mature

microRNAs (21):
- mmu-miR-665-3p
- mmu-miR-466e-5p
- mmu-miR-489-3p
- mmu-miR-3472
- mmu-miR-466d-5p
- mmu-miR-425-5p
- mmu-miR-207
- mmu-miR-466l-5p
- mmu-miR-511-3p
- mmu-miR-1198-5p
- mmu-miR-1187
- mmu-miR-15a-5p
- mmu-miR-466a-5p
- mmu-miR-1903
- mmu-miR-466k
- mmu-miR-466i-5p
- mmu-miR-692
- mmu-miR-3094-5p
- mmu-miR-1264-3p
- mmu-miR-466p-5p
- mmu-miR-3108-5p

microRNA set: cupric reductase activity (GO:0008823)
